Desulforamulus reducens MI-1: curated Gene Ontology annotations
Source: UniProt-GOA
Evidence codes: ISS sequence or structural similarity

glycerol metabolic process (biological process, GO:0006071)
- glpK (Glycerol kinase): involved in, ISS

dihydroorotate dehydrogenase (NAD+) activity (molecular function, GO:0004589)
- pyrD (Dihydroorotate dehydrogenase B (NAD(+)), catalytic subunit): enables, ISS

glycerol kinase activity (molecular function, GO:0004370)
- glpK: enables, ISS
